Organism: Homo sapiens
Source: Harmonizome dataset Pathway Commons Protein-Protein Interactions
Set type: interacting protein
Association: protein-protein associations from low-throughput or high-throughput protein-protein interaction data
Measurement: association by data aggregation

Genes (10):
TRADD, MAP3K14, EDA, FADD, EDARADD, TRAF6, TRAF2, TRAF3, TRAF5, TRAF1

Gene set: EDAR
ectodysplasin A receptor. This gene encodes a member of the tumor necrosis factor receptor family. The encoded transmembrane protein is a receptor for the soluble ligand ectodysplasin A, and can activate the nuclear factor-kappaB, JNK, and caspase-independent cell death pathways. It is required for the development of hair, teeth, and other ectodermal derivatives. Mutations in this gene result in autosomal dominant and recessive forms of hypohidrotic ectodermal dysplasia. [provided by RefSeq, Jul 2008] (NCBI Entrez Gene Database, 10913)
Link: http://www.ncbi.nlm.nih.gov/gene/10913
